# gga-miR-12278-5p

Organism: Gallus gallus
Source: miRDB v6.0
Method: targets predicted by MirTarget, scored from 50 to 100; a score above 80 is most likely real

Predicted targets, score 80 to 90 (106):
- AAK1 (AP2 associated kinase 1)
- ADAM10 (ADAM metallopeptidase domain 10)
- ADCY5 (adenylate cyclase 5)
- ADPRH (ADP-ribosylarginine hydrolase)
- AEBP2 (AE binding protein 2)
- AP3S1 (adaptor related protein complex 3 sigma 1 subunit)
- APPL1 (adaptor protein, phosphotyrosine interacting with PH domain and leucine zipper 1)
- ARHGAP24 (Rho GTPase activating protein 24)
- ATP9A (ATPase phospholipid transporting 9A (putative))
- AXIN2 (axin 2)
- AZI2 (5-azacytidine induced 2)
- B3GNT9 (UDP-GlcNAc:betaGal beta-1,3-N-acetylglucosaminyltransferase 9)
- BNIP2 (BCL2 interacting protein 2)
- CCN3 (cellular communication network factor 3)
- CD24 (CD24 molecule)
- CDH11 (cadherin 11)
- CDK19 (cyclin dependent kinase 19)
- CELF1 (CUGBP Elav-like family member 1)
- CLDN11 (claudin 11)
- CLINT1 (clathrin interactor 1)
- CLTC (clathrin heavy chain)
- CMTR2 (cap methyltransferase 2)
- COMTD1 (catechol-O-methyltransferase domain containing 1)
- CTBS (chitobiase)
- DBX2 (developing brain homeobox 2)
- DENND5A (DENN domain containing 5A)
- DUSP7 (dual specificity phosphatase 7)
- DYRK3 (dual specificity tyrosine phosphorylation regulated kinase 3)
- E2F5 (E2F transcription factor 5)
- ENC1 (ectodermal-neural cortex 1)
- EPHA6 (EPH receptor A6)
- EYA2 (EYA transcriptional coactivator and phosphatase 2)
- FAM222B (family with sequence similarity 222 member B)
- FRMD4B (FERM domain containing 4B)
- GNS (glucosamine (N-acetyl)-6-sulfatase)
- GOSR2 (golgi SNAP receptor complex member 2)
- GPR146 (G protein-coupled receptor 146)
- GPR155 (G protein-coupled receptor 155)
- GPR161 (G protein-coupled receptor 161)
- GPRC6A (G protein-coupled receptor class C group 6 member A)
- GTF2A1 (general transcription factor IIA subunit 1)
- GTF3C5 (general transcription factor IIIC subunit 5)
- HELZ2 (helicase with zinc finger 2)
- HERC3 (HECT and RLD domain containing E3 ubiquitin protein ligase 3)
- HLF (HLF, PAR bZIP transcription factor)
- IL17RD (interleukin 17 receptor D)
- ISPD (isoprenoid synthase domain containing)
- ITGB8 (integrin subunit beta 8)
- KLF7 (Kruppel like factor 7)
- LCA5 (LCA5, lebercilin)
- LDHD (lactate dehydrogenase D)
- LYSMD4 (LysM domain containing 4)
- MAP3K13 (mitogen-activated protein kinase kinase kinase 13)
- MFNG (MFNG O-fucosylpeptide 3-beta-N-acetylglucosaminyltransferase)
- MTHFD1L (methylenetetrahydrofolate dehydrogenase (NADP+ dependent) 1 like)
- NDFIP2 (Nedd4 family interacting protein 2)
- NFAT5 (nuclear factor of activated T-cells 5)
- NKD1 (naked cuticle homolog 1)
- NME6 (NME/NM23 nucleoside diphosphate kinase 6)
- NR3C2 (nuclear receptor subfamily 3 group C member 2)
- PDE7A (phosphodiesterase 7A)
- PHLDA2 (pleckstrin homology like domain family A member 2)
- PICALM (phosphatidylinositol binding clathrin assembly protein)
- PLA2R1 (phospholipase A2 receptor 1)
- PLCH1 (phospholipase C eta 1)
- POLR3G (RNA polymerase III subunit G)
- PRDX1 (peroxiredoxin 1)
- PRKCA (protein kinase C alpha)
- PRPS1L1 (phosphoribosyl pyrophosphate synthetase 1-like 1)
- PSMG1 (proteasome assembly chaperone 1)
- PTPRO (protein tyrosine phosphatase, receptor type O)
- RAB14 (RAB14, member RAS oncogene family)
- RAB33B (RAB33B, member RAS oncogene family)
- RAB9B (RAB9B, member RAS oncogene family)
- RECK (reversion inducing cysteine rich protein with kazal motifs)
- SDF2L1 (stromal cell derived factor 2 like 1)
- SDK1 (sidekick cell adhesion molecule 1)
- SERTAD2 (SERTA domain containing 2)
- SET (SET nuclear proto-oncogene)
- SGMS1 (sphingomyelin synthase 1)
- SHROOM3 (shroom family member 3)
- SLC4A4 (solute carrier family 4 member 4)
- SMAD1 (SMAD family member 1)
- SMYD2 (SET and MYND domain containing 2)
- SPINT1 (serine peptidase inhibitor, Kunitz type 1)
- SS18L1 (SS18L1, nBAF chromatin remodeling complex subunit)
- STAC (SH3 and cysteine rich domain)
- STRBP (spermatid perinuclear RNA binding protein)
- STX7 (syntaxin 7)
- TEAD1 (TEA domain transcription factor 1)
- TFDP1 (transcription factor Dp-1)
- TLK1 (tousled like kinase 1)
- TM7SF3 (transmembrane 7 superfamily member 3)
- TM9SF2 (transmembrane 9 superfamily member 2)
- TMEM200A (transmembrane protein 200A)
- TMEM230 (transmembrane protein 230)
- TNFAIP3 (TNF alpha induced protein 3)
- TOM1L1 (target of myb1 like 1 membrane trafficking protein)
- USP6 (ubiquitin specific peptidase 6)
- VPS13A (vacuolar protein sorting 13 homolog A)
- WDSUB1 (WD repeat, sterile alpha motif and U-box domain containing 1)
- WDTC1 (WD and tetratricopeptide repeats 1)
- XYLT1 (xylosyltransferase 1)
- ZBTB20 (zinc finger and BTB domain containing 20)
- ZCCHC24 (zinc finger CCHC-type containing 24)
- ZFP64 (ZFP64 zinc finger protein)

Predicted targets, score 90 to 100 (49):
ACSL1, AKAP14, ANO5, C16orf52, C8B, CGRRF1, CHN1, CHN2, ELAVL4, FAM155A, FAT4, FGFRL1, FZD4, GAK, GXYLT2, HNRNPH3, HSPH1, INSIG1, IRF2BPL, KBTBD8, LIG4, LIN9, LOC421740, MGAT2, MON2,
MPC1L, NRG3, PLEKHO2, POMK, PPP1R15B, PRKCZ, PTPRM, PTPRT, PUM1, QSOX2, RAB23, RAB3IL1, SGPL1, SMN, SOX8, SPRY1, SRP68, TNFAIP8, TNPO1, TP53BP2, USP54, WHSC1, WWC3, ZEB1

Transcript models since retired from RefSeq, score 80 or more (73):
- XM_004938794
- XM_004940617
- XM_004941111
- XM_004941112
- XM_004945983
- XM_004946986
- XM_004946990
- XM_004946993
- XM_015275348
- XM_015275351
- XM_015276127
- XM_015276203
- XM_015276489
- XM_015276490
- XM_015276493
- XM_015277519
- XM_015278388
- XM_015279206
- XM_015280614
- XM_015280734
- XM_015280738
- XM_015280742
- XM_015280746
- XM_015281788
- XM_015283456
- XM_015283457
- XM_015283659
- XM_015283984
- XM_015284758
- XM_015284829
- XM_015285083
- XM_015285997
- XM_015286003
- XM_015286004
- XM_015286007
- XM_015286182
- XM_015286183
- XM_015286801
- XM_015287964
- XM_015288813
- XM_015289410
- XM_015290156
- XM_015291448
- XM_015291449
- XM_015291450
- XM_015292484
- XM_015292584
- XM_015292585
- XM_015292586
- XM_015292588
- XM_015293332
- XM_015295758
- XM_015295759
- XM_015295760
- XM_015296480
- XM_015296519
- XM_015296783
- XM_015296784
- XM_015296785
- XM_015296786
- XM_015296788
- XM_015297336
- XM_015297337
- XM_015297558
- XM_015298224
- XM_015299455
- XM_015299981
- XM_015299982
- XM_414420
- XM_415100
- XM_417344
- XM_420182
- XM_425084
